# sterol

Organism: Homo sapiens
Source: Harmonizome dataset GeneRIF Biological Term Annotations
Set type: biological term
Association: gene-biological term associations from literature-supported statements describing functions of genes
Measurement: association by literature curation

A 3-hydroxy steroid closely related to cholestan-3-ol. (Chemical Entities of Biological Interest Ontology, CHEBI_15889)

Genes (65):
RNF139, CYP51A1, SREBF2, PTAFR, HNF4A, SOCS3, TM7SF2, ABCG8, TNF, OSBPL1A, SLC51A, EGF, STAR, PTEN, FADS2, SIRT2, MSMO1, CREB1, SCP2, STARD3, MBTPS2, FBXW7, MBTPS1, NR1H3, HMGCR,
DHCR7, GH1, LBR, INSIG1, NR5A2, SREBF1, MTOR, FASN, HSD17B4, PGRMC1, FOXO3, CYP27A1, NPC1, SCARB1, NSDHL, PLA2G2A, FOXO4, NPC1L1, ERLIN1, ABCA7, PCSK9, ERLIN2, OSBP, SLC51B, EBP,
APOE, ABCA1, MYLIP, NPC2, ABCG5, CETP, EPAS1, FLNA, CYP7B1, OSBPL2, VAPB, SULT1E1, NR0B2, STARD5, ARV1
